BL6014 (UTP18)
Homo sapiens, Harmonizome dataset NURSA Protein Complexes

Set type: protein complex
Association: protein-protein complex associations by identification of protein in complex recovered using IP-MS
Measurement: protein complex by immuno-precipitation followed by mass spectrometry

Genes (41):
- RPL14 (ribosomal protein L14)
- ACTG2 (actin gamma 2, smooth muscle)
- HSPA6 (heat shock protein family A (Hsp70) member 6)
- DDX5 (DEAD-box helicase 5)
- HSPA1B (heat shock protein family A (Hsp70) member 1B)
- TUBB (tubulin beta class I)
- TUBA1C (tubulin alpha 1c)
- CCT5 (chaperonin containing TCP1 subunit 5)
- HSPA5 (heat shock protein family A (Hsp70) member 5)
- SH3GLB2 (SH3 domain containing GRB2 like, endophilin B2)
- TUBB4B (tubulin beta 4B class IVb)
- TBL3 (transducin beta like 3)
- CCT7 (chaperonin containing TCP1 subunit 7)
- WDR3 (WD repeat domain 3)
- RPL8 (ribosomal protein L8)
- HSPB1 (heat shock protein family B (small) member 1)
- EXOSC10 (exosome component 10)
- KANK2 (KN motif and ankyrin repeat domains 2)
- TUBB2A (tubulin beta 2A class IIa)
- UTP18 (UTP18 small subunit processome component)
- RPL7 (ribosomal protein L7)
- TUBA3E (tubulin alpha 3e)
- WDR36 (WD repeat domain 36)
- RPS4X (ribosomal protein S4 X-linked)
- TCP1 (t-complex 1)
- HSPA8 (heat shock protein family A (Hsp70) member 8)
- TOP2A (DNA topoisomerase II alpha)
- HNRNPU (heterogeneous nuclear ribonucleoprotein U)
- TUBB6 (tubulin beta 6 class V)
- PPFIBP1 (PPFIB scaffold protein 1)
- EEF1G (eukaryotic translation elongation factor 1 gamma)
- PWP2 (PWP2 small subunit processome component)
- TXLNA (taxilin alpha)
- HSF1 (heat shock transcription factor 1)
- HSP90AA1 (heat shock protein 90 alpha family class A member 1)
- NUCLEOLIN (nucleolin multifunctional protein)
- INPPL1 (inositol polyphosphate phosphatase like 1)
- SAMD1 (sterile alpha motif domain containing 1)
- CCT3 (chaperonin containing TCP1 subunit 3)
- RFC4 (replication factor C subunit 4)
- XRCC6 (X-ray repair cross complementing 6)
